# positive regulation of G0 to G1 transition

Organism: Canis lupus familiaris
Source: Gene Ontology annotations
Aspect: biological process
Evidence codes: IEA electronic annotation

A cell cycle process that activates or increases the rate or extent of the transition from the G0 quiescent state to the G1 phase.

Genes annotated directly (3):
- RRM1 (ribonucleotide reductase catalytic subunit M1): involved in, IEA
- RRM2B (ribonucleotide reductase regulatory TP53 inducible subunit M2B): involved in, IEA
- SOX15 (SRY-box transcription factor 15): involved in, IEA

Identifier: GO:0070318
Parent terms: is a regulation of G0 to G1 transition; is a positive regulation of cell cycle process
Regulates: positively regulates G0 to G1 transition
